YieP iModulon
Escherichia coli K-12 MG1655, iModulonDB, dataset precise278

Function: Unknown
Category: Regulator Discovery
Method: independent component analysis of an RNA expression compendium
Expression variance explained: 0.01%

Member genes:
- ykgE (b0306): putative lactate utilization oxidoreductase YkgE [Energy production and conversion]
- ykgF (b0307): putative amino acid dehydrogenase with NAD(P)-binding domain and ferridoxin-like domain [Energy production and conversion]
- ykgG (b0308): DUF162 domain-containing lactate utilization protein YkgG [Function unknown]
- decR (b0447): DNA-binding transcriptional activator DecR [Transcription]
- mgrB (b1826): PhoQ kinase inhibitor [Function unknown]
- yohJ (b2141): PF03788 family membrane protein YohJ [Function unknown]
- yohK (b2142): PF04712 family membrane protein YohK [Cell wall/membrane/envelope biogenesis]
- cdd (b2143): cytidine/deoxycytidine deaminase [Nucleotide transport and metabolism]
- yieP (b3755): putative transcriptional regulator YieP [Transcription]
- adiY (b4116): DNA-binding transcriptional activator AdiY [Transcription]
- btsT (b4354): pyruvate:H(+) symporter [Signal transduction mechanisms]
